Encephalocraniocutaneous Lipomatosis
Rattus norvegicus, Rat Genome Database disease ontology annotations

Identifier: DOID:9007632
Synonyms: ECCL; Fishman syndrome
Parent terms: is a lipomatosis; is a eye disease; is a Neurocutaneous Syndromes
Evidence codes: ISO sequence orthology

Genes annotated directly (1):
- Fgfr1 (Fibroblast growth factor receptor 1): ISO from CTD; ISO from OMIM; ISO from ClinVar PMID:10861678
